Organism: Mus musculus
Source: MSigDB 2026.2.Mm, GO cellular component

Members (6):
- Cttn (cortactin)
- Glipr1l1 (GLI pathogenesis-related 1 like 1)
- Izumo1 (izumo sperm-egg fusion 1)
- Lgals1 (lectin, galactose binding, soluble 1)
- Lgals2 (lectin, galactose-binding, soluble 2)
- Nrxn1 (neurexin I)

Gene list: GOCC_PROTEIN_COMPLEX_INVOLVED_IN_CELL_CELL_ADHESION
protein complex involved in cell-cell adhesion
Exact source: GO:0098635
